GO term: forebrain neuron differentiation
Species: Canis lupus familiaris
Database: Gene Ontology annotations
Description: The process in which a relatively unspecialized cell acquires specialized features of a neuron that will reside in the forebrain.
Identifier: GO:0021879
Parent terms: is a central nervous system neuron differentiation; part of forebrain generation of neurons
Child terms with annotated genes: striatal medium spiny neuron differentiation (2); forebrain neuron fate commitment (1); forebrain neuron development (10); cerebral cortex neuron differentiation (7)
Aspect: biological process
Evidence codes: IEA electronic annotation

Genes annotated directly (1):
- CSF1R (colony stimulating factor 1 receptor): involved in, IEA

Further genes annotated to more specific terms (20):
ASCL1, BLOC1S2, C21orf91, CHD5, INHBA, LHX6, LHX8, NDNF, NRP2, OGDH, OPHN1, PLXNA1, RAPGEF2, SEMA3E, SHANK3, SIN3A, TBR1, TOX, UQCRQ, ZMIZ1
